# mating projection tip

Organism: Candidozyma auris
Source: Gene Ontology annotations
Aspect: cellular component
Evidence codes: IEA electronic annotation

The apex of the mating projection in unicellular fungi exposed to mating pheromone; site of polarized growth.

Genes annotated directly: located in, IEA (13):
- B9J08_000067
- B9J08_002608
- ACT1 (actin)
- B9J08_002203
- FKS1
- B9J08_000587
- B9J08_000561
- B9J08_000810
- B9J08_002838
- B9J08_005213
- B9J08_003828
- B9J08_004456
- B9J08_003220

Further genes annotated to more specific terms (7):
- XOG1 (glucan 1,3-beta-glucosidase)
- CDC25
- B9J08_004936
- RAS1 (Ras family GTPase RAS1)
- B9J08_002109
- B9J08_000492
- B9J08_003480

Identifier: GO:0043332
Parent terms: is a site of polarized growth; is a cell tip; part of mating projection
Child terms with annotated genes: mating projection actin fusion focus (8)
